Gene set: Fetal Development-L2-Muscle-Vascular Endothelial Cells
Species: Homo sapiens
Database: Enrichr library Azimuth 2023
Set type: marker genes of a cell type
Resource: https://azimuth.hubmapconsortium.org/

Genes (9):
- IGF2 (insulin like growth factor 2)
- TNNC2 (troponin C2, fast skeletal type)
- COL15A1 (collagen type XV alpha 1 chain)
- GPIHBP1 (glycosylphosphatidylinositol anchored high density lipoprotein binding protein 1)
- CDH5 (cadherin 5)
- FABP4 (fatty acid binding protein 4)
- APLNR (apelin receptor)
- VWF (von Willebrand factor)
- PRND (prion like protein doppel)
